Organism: Mus musculus
Source: miEAA, GO Annotations indirect mature

microRNAs (2):
mmu-miR-297a-5p mmu-miR-694

microRNA set: dopamine uptake (GO:0090494)
